# heme A biosynthetic process

Organism: Bos taurus
Source: Gene Ontology annotations
Aspect: biological process
Evidence codes: IBA biological aspect of ancestor; IEA electronic annotation

The chemical reactions and pathways resulting in the formation of heme A, a derivative of heme found in cytochrome aa3.

Genes annotated directly (1):
- COX15 (cytochrome c oxidase assembly homolog COX15): involved in, IEA; IBA

Genes annotated directly: involved in, IEA (6):
ALAD, COX10, CPOX, HMBS, PPOX, UROD

Identifier: GO:0006784
Synonyms: haem A biosynthesis; haem A biosynthetic process; heme A anabolism; heme A biosynthesis; heme A formation; heme A synthesis
Parent terms: is a heme biosynthetic process
